Gene set: Nervous feelings 1970
Species: Homo sapiens
Database: Enrichr library UK Biobank GWAS v1
Set type: genes mapped to variants associated with a trait
Resource: https://www.ukbiobank.ac.uk/tag/gwas/

Genes (60):
- AREL1 (apoptosis resistant E3 ubiquitin protein ligase 1)
- ARL17A (ARF like GTPase 17A)
- ARL17B (ARF like GTPase 17B)
- ASIP (agouti signaling protein)
- BDNF (brain derived neurotrophic factor)
- BLK (BLK proto-oncogene, Src family tyrosine kinase)
- CACNA2D1 (calcium voltage-gated channel auxiliary subunit alpha2delta 1)
- CADM2 (cell adhesion molecule 2)
- CDH11 (cadherin 11)
- CELF1 (CUGBP Elav-like family member 1)
- CELF4 (CUGBP Elav-like family member 4)
- CENPW (centromere protein W)
- CLDN10 (claudin 10)
- CLDN23 (claudin 23)
- CNGA3 (cyclic nucleotide gated channel subunit alpha 3)
- CNNM2 (cyclin and CBS domain divalent metal cation transport mediator 2)
- CRHR1 (corticotropin releasing hormone receptor 1)
- CSMD1 (CUB and Sushi multiple domains 1)
- DENND1A (DENN domain containing 1A)
- DPYD (dihydropyrimidine dehydrogenase)
- DSCAM (DS cell adhesion molecule)
- EML2 (EMAP like 2)
- FCF1 (FCF1 rRNA-processing protein)
- FLRT3 (fibronectin leucine rich transmembrane protein 3)
- GATA4 (GATA binding protein 4)
- H4C13 (H4 clustered histone 13)
- HLA-C (major histocompatibility complex, class I, C)
- HLA-DQB1 (major histocompatibility complex, class II, DQ beta 1)
- HYAL1 (hyaluronidase 1)
- INO80E (INO80 complex subunit E)
- IP6K3 (inositol hexakisphosphate kinase 3)
- IRF2BPL (interferon regulatory factor 2 binding protein like)
- LRP4 (LDL receptor related protein 4)
- MC4R (melanocortin 4 receptor)
- MGA (MAX dimerization protein MGA)
- MSH5 (mutS homolog 5)
- MSRA (methionine sulfoxide reductase A)
- NCOA6 (nuclear receptor coactivator 6)
- NFIA (nuclear factor I A)
- OR14J1 (olfactory receptor family 14 subfamily J member 1)
- PAX6 (paired box 6)
- PBRM1 (polybromo 1)
- PCDH9 (protocadherin 9)
- POU3F2 (POU class 3 homeobox 2)
- RBFOX1 (RNA binding fox-1 homolog 1)
- RPP21 (ribonuclease P subunit p21)
- SBF2 (SET binding factor 2)
- SCAND3 (SCAN domain containing 3)
- SEMA3E (semaphorin 3E)
- SLF1 (SMC5/6 complex localization factor 1)
- SPPL2C (signal peptide peptidase like 2C)
- STAG1 (STAG1 cohesin complex component)
- TMEM182 (transmembrane protein 182)
- TSNARE1 (t-SNARE domain containing 1)
- VWA7 (von Willebrand factor A domain containing 7)
- WNT3 (Wnt family member 3)
- XKR6 (XK related 6)
- ZC3H7B (zinc finger CCCH-type containing 7B)
- ZNF516 (zinc finger protein 516)
- ZNRF3 (zinc and ring finger 3)
